# mir-378

Organism: Sus scrofa
Source: miEAA, miRBase Family precursor

microRNAs (2):
ssc-mir-378-2, ssc-mir-378-1
